negative regulation of nodal signaling pathway (GO:1900108)
Homo sapiens, miEAA, GO Annotations indirect mature

microRNAs (30):
hsa-let-7b-5p hsa-miR-10a-5p hsa-miR-1262 hsa-miR-128-3p hsa-miR-149-5p hsa-miR-193b-3p hsa-miR-25-3p hsa-miR-32-5p hsa-miR-362-5p hsa-miR-363-3p hsa-miR-367-3p hsa-miR-4325 hsa-miR-4701-3p hsa-miR-484 hsa-miR-508-5p hsa-miR-542-3p hsa-miR-615-3p hsa-miR-6512-3p hsa-miR-661 hsa-miR-6720-5p hsa-miR-6736-5p hsa-miR-6742-3p hsa-miR-675-5p hsa-miR-6776-5p hsa-miR-6849-3p
hsa-miR-766-3p hsa-miR-7703 hsa-miR-877-3p hsa-miR-92a-3p hsa-miR-92b-3p
